GO term: intracellular glucose homeostasis
Species: Schizosaccharomyces pombe
Database: Gene Ontology annotations
Description: A homeostatic process involved in the maintenance of a steady state level of glucose within a cell.
Identifier: GO:0001678
Synonyms: cell glucose homeostasis; cellular glucose homeostasis
Parent terms: is a glucose homeostasis; is a intracellular chemical homeostasis
Child terms with annotated genes: cellular response to glucose stimulus (11)
Aspect: biological process
Evidence codes: IBA biological aspect of ancestor; IEA electronic annotation

Genes annotated directly (2):
- hxk1 (hexokinase 1): involved in, IEA; IBA
- hxk2 (hexokinase 2): involved in, IEA; IBA

Further genes annotated to more specific terms (11):
- cap1 (adenylyl cyclase-associated protein Cap1)
- cyr1 (adenylate cyclase)
- git1 (C2 domain protein Git1)
- git11 (heterotrimeric G protein gamma subunit Git11)
- git3 (G-protein-coupled receptor Git3)
- git5 (G protein beta subunit Git5)
- git7 (co-chaperone Git7)
- gpa2 (heterotrimeric G protein alpha-2 subunit Gpa2)
- hsp90 (Hsp90 chaperone)
- pka1 (cAMP-dependent protein kinase catalytic subunit Pka1)
- stb3 (DNA-binding transcription factor Stb3)
